Organism: Homo sapiens
Source: ChEA3, ARCHS4 co-expression library
Content: the 300 genes whose expression follows the factor's most closely across public RNA-seq samples

Co-expressed genes (300):
NSMAF, CITED2, CCRL2, BCL2A1, KMO, IL36G, ISG20, GPR132, CXCL8, TNFAIP6, SERPINB2, PRELID2P1, RALGAPB, TNFAIP8, CD48, ARPC5, ADORA2A, ATP6V0B, NCBP2AS2, ADA, CXCL3, SFR1, BID, CDC42BPB, OSER1,
SELENOK, EIF1, YPEL5, SERTAD1, PSMA6, CCL3L3, UPP1, PCNPP3, DNAJB9, ATP6V1F, NFE2L1, CCL3L1, ZC3H7B, GSTO1, B2M, NRIP3, SLAMF7, MPRIP, CD58, SELENOT, ARHGAP35, PRRC2A, PPP1R11P1, PRRC2B, ACOD1,
RHOH, ATP6V1G1, ATN1, CHMP5, NINJ1, ARL8B, HBP1, SAMSN1, TNIP3, CYP20A1, EIF1B, RAB29, PLEK, INTS1, TRGV6, TANK, TAOK2, NACC1, MCOLN2, DAB2IP, PSTPIP2, P2RY10, PLCG1, KIF1C, SLC2A6,
RNF13, PRKCSH, MTA1, PBX4, IL1RN, LARP1, INPPL1, ABL1, GANAB, ANXA5, IRAK2, PMAIP1, H3-3B, IFI35, TAF9, ZNF512B, BTBD2, HDLBP, CLSTN1, APP, TNPO2, ACIN1, SCRIB, CNOT12, CIC,
SEC61B, PRR12, LZTS2, GNB1, U2AF2, ABT1, BLTP2, AQP9, TIMM17A, GTF3C1, EPN1, ATP6V0E1, HNRNPUL1, MRPL44, UFM1, AKT1, SRRM2, P2RX4, COMMD5, SNX10, TNF, NDST1, PLAUR, BAG6, EMP3,
TNRC18, MAP4, IL7, GTF2I, TRAF7, PUF60, ELF1, MAD2L1BP, BLOC1S2, EIF4G1, MEGF8, CLEC4E, RPIA, SREBF2, CENPB, ANKRD52, RPSAP50, CREM, DYNLL2, SNRNP70, CCL20, RAD23B, ANAPC16, PFDN5, HNRNPUL2,
AP3D1, CCL3, GCN1, RSAD2, PSMA3, RIPK2, TBC1D9B, SBF1, RPS27P16, TRAF1, FBXL19, ARF3, SYNGAP1, COQ10B, MLLT1, KPNB1, CARM1, UBTF, PRKACA, CAPZA2, DVL1, SPTAN1, LEPROTL1, NCOR2, ZNF622,
MFSD2A, BTG1, REPIN1, PSMA1, CLEC2B, PTPRF, MTCL2, CHIC2, STX11, MINK1, TVP23B, SCAF1, SKI, LSM14B, SQOR, HNRNPL, EEF2, CYTIP, ADGRL1, TBPL1, TMEM50A, KDM5C, BUD31, GIT1, CMTM6,
BET1, SKP1, SERPINB8, DAZAP2, RP2, SAP18, AKR1C7P, MGAT4B, PLXNB2, UPF1, MYO1C, SELENON, PTPA, DAZAP1, DRAM1, LMNB2, DNAJA1, ACTN4, PKD1, WIZ, TSC22D3, SRP19, ATP2A2, RIT1, YWHAG,
TUBB8P3, CEP170B, CDC42SE2, LAMB2, IL6, SMARCA4, MSC, NELFB, RSL24D1, DUSP11, DDIT3, ARFGAP3, ADCY6, TNFAIP3, CD53, DPH3, BZW1P2, HERC2, FKBP10, ERGIC1, B4GALT2, PACS2, CHD3, ADD1, PLEKHF2,
ZNF664, HNRNPUL2-BSCL2, CHD4, PAIP2, MTSS2, CLUH, ID2, GLA, ZFAND2A, ZDHHC8, BCAR1, RAI1, SH3GLB2, DAG1, C1D, PTPN23, PSMA5, CNBP, FAM168B, LLGL1, GIGYF1, HDGF, TTC32, NLGN2, MAZ,
LENG8, ATXN7L3, PKP4, ARHGEF17, PIK3R2, AP2A1, MLEC, FAM120A, PPP1R9B, RAMACL, PLCB3, PTMS, PIP5K1C, PDCD10, SLC12A4, SELENOF, PRPF8, CAPNS1, NPIPA1, ILF3, NDUFV2, RNF113A, MAST2, ABRACL, RAB11FIP3

Transcription factor: GTF2B (general transcription factor IIB)
